Organism: Homo sapiens
Source: miEAA, miRTarBase mature

microRNAs (31):
hsa-miR-1226-3p hsa-miR-1231 hsa-miR-1285-3p hsa-miR-15a-5p hsa-miR-196a-3p hsa-miR-200c-5p hsa-miR-21-5p hsa-miR-302a-5p hsa-miR-3065-5p hsa-miR-3120-5p hsa-miR-3187-5p hsa-miR-3609 hsa-miR-3664-5p hsa-miR-3672 hsa-miR-4288 hsa-miR-4522 hsa-miR-5189-5p hsa-miR-520g-3p hsa-miR-520h hsa-miR-548ah-5p hsa-miR-550a-3p hsa-miR-612 hsa-miR-632 hsa-miR-661 hsa-miR-6849-3p
hsa-miR-6860 hsa-miR-6864-3p hsa-miR-6888-3p hsa-miR-767-5p hsa-miR-873-3p hsa-miR-939-3p

microRNA set: CXCL10
